Organism: Homo sapiens
Source: Alliance of Genome Resources disease annotations
Evidence codes: IEP expression pattern; IMP mutant phenotype

Associated genes (2):
- LALBA (lactalbumin alpha): marker, IEP PMID:1327323
- TGFA (transforming growth factor alpha): implicated, IMP PMID:18956197

Further genes annotated to more specific terms (269):
ABCB1, ACSM3, ADAM17, ADIPOQ, ADRB2, ADRB3, AGER, AGT, AKT1, ALOX12, ALPI, ANG, ANKZF1, ANO6, ANXA1, APLN, APOA4, AQP7, ARG1, ARPC1B, ARRB1, ATG16L1, ATG16L2, ATP4B, ATP5F1A,
ATP5F1D, B2M, BCL2, BECN1, BGLAP, BMP6, BNIP3, BPI, BRINP3, BTNL2, CA1, CARD8, CAT, CBLIF, CCKBR, CCL2, CCL20, CCL26, CCL7, CCR1, CCR3, CD14, CD163, CD40, CD40LG,
CD68, CDKN1A, CHRFAM7A, CHRNA7, CHUK, CLDN1, COL18A1, COL1A1, COL6A3, CRHR2, CRP, CSF3, CXCL8, CXCR2, CXCR3, CXCR4, CYP24A1, CYP3A5, DUOX2, EFS, EGF, EGFR, ELANE, EPB41, EPB41L1,
EPB41L2, EPB41L3, EPHB2, ESR2, F13A1, F2, FAS, FASLG, FCGR2A, FCGR3A, FGA, FGF10, FGF23, FGF7, FOXP3, FUT2, GATA3, GC, GNAI2, GPX1, GPX2, GSR, GSTM1, GSTT1, HAMP,
HAVCR1, HBEGF, HFE, HLA-B, HLA-DPA1, HLA-DQB1, HLA-DRB1, HMGB1, HMOX1, HNMT, HP, HPGD, HPR, HSF1, HSPA4, HSPA5, HTRA1, ICAM1, ICOS, IFNG, IGF1R, IGF2, IGFBP3, IKBKB, IKBKG,
IL10, IL10RA, IL10RB, IL16, IL17A, IL17F, IL18, IL1B, IL1RN, IL2, IL21R, IL23R, IL2RA, IL32, IL33, IL37, IL5, IL6, INAVA, IRF5, IRGM, ITGA4, JAK2, KCNMA1, KDR,
KLKB1, LCT, LRRK2, LTF, MADCAM1, MAP3K5, MAP3K7, MAPK1, MAPK3, MBL2, MIF, MIR146A, MIR155, MIR21, MIR31, MIR375, MKI67, MMP1, MMP2, MMP9, MPO, MSH2, MST1, MST1L, MTHFR,
MTRR, MUC17, MUC2, MUC4, NFE2L2, NFIL3, NFKBIA, NOD2, NOS2, NOS3, NPSR1, NPY, NTRK1, NTRK2, OCLN, PARP1, PBRM1, PCNA, PDGFB, PDGFRA, PDGFRB, PDZD2, PGF, PIK3C3, PIKFYVE,
PLAU, PLAUR, PON1, PON3, PPARGC1A, PRF1, PTAFR, PTGER4, PTGS1, PTGS2, PTH, PTPN11, PTPN22, RAB11A, RAB11B, RELA, RETN, RHOA, RHOB, RHOC, RUNX3, SCNN1A, SCNN1B, SELL, SELP,
SERPINA1, SERPINE1, SI, SLC11A1, SLC22A5, SLC6A14, SLC6A4, SOCS3, ST6GALNAC1, STAT3, TAC1, TACR1, TACR2, TFF1, TGFB1, THBD, THEMIS, TJP1, TLR1, TLR2, TLR3, TLR4, TLR5, TLR6, TLR7,
TLR9, TNF, TNFAIP3, TNFRSF1A, TNFRSF1B, TNFSF15, TPMT, TREM1, TRPA1, TRPV1, UCN, UCN2, UGT1A1, ULK1, VCAM1, VEGFA, VIP, VIPR1, XBP1

Disease: gastroenteritis
A gastrointestinal system infectious disease that involves inflammation of the lining of the stomach and small and large intestines, which is caused by viruses, bacteria, or parasites. Chemicals and drugs also cause gastroenteritis. The symptoms include diarrhea, loss of appetite, nausea, vomiting, cramps, and discomfort in the abdomen.
Identifier: DOID:2326
Synonyms: gastroenteritides; infectious colitis, enteritis and gastroenteritis
Parent terms: is a gastrointestinal system disease; is a Inflammation
Child terms with annotated genes: inflammatory bowel disease (231); mucositis (9); gastritis (28); eosinophilic gastroenteritis (2); diverticulitis (3); appendicitis (2); Enterocolitis (28); Enteritis (6)
